drug dependence
Saccharomyces cerevisiae S288C, Alliance of Genome Resources disease annotations

A substance dependence that involves the continued use of drugs despite problems related to use of the substance.

Identifier: DOID:9974
Synonyms: drug addiction
Parent terms: is a substance dependence
Child terms with annotated genes: opiate dependence (13); cocaine dependence (14); hallucinogen dependence (1)
Evidence codes: IEA electronic annotation

Associated genes (1):
- STE6 (ATP-binding cassette a-factor transporter STE6): implicated via orthology, IEA based on ABCB1 (Hsa)

Further genes annotated to more specific terms (24):
- SEC18 (AAA family ATPase SEC18)
- APM4 (Apm4p)
- SIR2 (NAD-dependent histone deacetylase SIR2)
- FUS3 (mitogen-activated serine/threonine-protein kinase FUS3)
- SCH9 (serine/threonine protein kinase SCH9)
- ALD4 (aldehyde dehydrogenase (NADP(+)) ALD4)
- UGA1 (4-aminobutyrate transaminase)
- PMC1 (calcium-transporting ATPase PMC1)
- ALD2 (aldehyde dehydrogenase (NAD(+)) ALD2)
- STH1 (RSC chromatin remodeling complex ATPase subunit STH1)
- HST1 (histone deacetylase HST1)
- SNF2 (SWI/SNF catalytic subunit SNF2)
- ALD3 (aldehyde dehydrogenase (NAD(+)) ALD3)
- YVC1 (Yvc1p)
- ALD6 (aldehyde dehydrogenase (NADP(+)) ALD6)
- FMP30 (N-acetylphosphatidylethanolamine-hydrolyzing phospholipase D)
- KSS1 (mitogen-activated serine/threonine-protein kinase KSS1)
- ACB1 (long-chain fatty acid transporter ACB1)
- HST2 (histone deacetylase HST2)
- CMK1 (calmodulin-dependent protein kinase CMK1)
- ALD5 (aldehyde dehydrogenase (NAD(P)(+)) ALD5)
- AMD2 (putative amidase)
- YJU3 (acylglycerol lipase)
- CMK2 (calmodulin-dependent protein kinase CMK2)
